microRNA set: MPEG1
Species: Homo sapiens
Database: miEAA, miRTarBase mature

microRNAs (17):
- hsa-miR-1206
- hsa-miR-124-5p
- hsa-miR-125a-3p
- hsa-miR-3120-3p
- hsa-miR-3153
- hsa-miR-3650
- hsa-miR-410-3p
- hsa-miR-4455
- hsa-miR-450a-1-3p
- hsa-miR-4668-5p
- hsa-miR-5007-3p
- hsa-miR-574-5p
- hsa-miR-6733-5p
- hsa-miR-6739-5p
- hsa-miR-6853-3p
- hsa-miR-6867-5p
- hsa-miR-8485
